miR-421
Homo sapiens, TargetScan Human 7.2

Method: predicted from conserved seed matches in 3' UTRs; 8mer sites are usually the strongest, then 7mer-m8 and 7mer-A1

Predicted targets whose best site is 7mer-a1 (116):
- ABCA13 (ATP binding cassette subfamily A member 13)
- AC025283.2
- ACSL3 (acyl-CoA synthetase long chain family member 3)
- AGFG1 (ArfGAP with FG repeats 1)
- ANKRD13C (ankyrin repeat domain 13C)
- APPBP2 (amyloid beta precursor protein binding protein 2)
- APPL1 (adaptor protein, phosphotyrosine interacting with PH domain and leucine zipper 1)
- ARGLU1 (arginine and glutamate rich 1)
- ARHGAP26 (Rho GTPase activating protein 26)
- ARHGAP35 (Rho GTPase activating protein 35)
- ARMC8 (armadillo repeat containing 8)
- BCLAF1 (BCL2 associated transcription factor 1)
- BCLAF3 (BCLAF1 and THRAP3 family member 3)
- BLOC1S5 (biogenesis of lysosomal organelles complex 1 subunit 5)
- BTBD3 (BTB domain containing 3)
- C1orf52 (chromosome 1 open reading frame 52)
- CAMK2D (calcium/calmodulin dependent protein kinase II delta)
- CDCA7 (cell division cycle associated 7)
- CISD1 (CDGSH iron sulfur domain 1)
- CLCN3 (Cl-/H+ antiporter 3)
- CLIP2 (CAP-Gly domain containing linker protein 2)
- CMTM4 (CKLF like MARVEL transmembrane domain containing 4)
- CNIH4 (cornichon family member 4)
- CORO1C (coronin 1C)
- CPLX1 (complexin 1)
- CPNE4 (copine 4)
- CUL4B (cullin 4B)
- CYP7B1 (cytochrome P450 family 7 subfamily B member 1)
- DCUN1D1 (defective in cullin neddylation 1 domain containing 1)
- DDI2 (DDI proteasomal shuttling factor 2)
- EIF1AX (eukaryotic translation initiation factor 1A X-linked)
- EIF3M (eukaryotic translation initiation factor 3 subunit M)
- EMSY (EMSY transcriptional repressor, BRCA2 interacting)
- ENAH (ENAH actin regulator)
- ENOSF1 (enolase superfamily member 1)
- ENPP6 (ectonucleotide pyrophosphatase/phosphodiesterase 6)
- ERCC6L2 (ERCC excision repair 6 like 2)
- ESCO1 (establishment of sister chromatid cohesion N-acetyltransferase 1)
- ESS2 (ess-2 spliceosome associated protein)
- G6PC3 (glucose-6-phosphatase catalytic subunit 3)
- GCNT2 (glucosaminyl (N-acetyl) transferase 2 (I blood group))
- GHR (growth hormone receptor)
- GID8 (GID complex subunit 8 homolog)
- GJC1 (gap junction protein gamma 1)
- GPBP1 (GC-rich promoter binding protein 1)
- GSE1 (Gse1 coiled-coil protein)
- HMGB2 (high mobility group box 2)
- HNRNPA0 (heterogeneous nuclear ribonucleoprotein A0)
- HNRNPUL2 (heterogeneous nuclear ribonucleoprotein U like 2)
- HOXA13 (homeobox A13)
- INSC (INSC spindle orientation adaptor protein)
- IREB2 (iron responsive element binding protein 2)
- ISCA2 (iron-sulfur cluster assembly 2)
- KNTC1 (kinetochore associated 1)
- KPNA4 (karyopherin subunit alpha 4)
- KRAS (KRas proto-oncogene, GTPase)
- LEF1 (lymphoid enhancer binding factor 1)
- LRATD2 (LRAT domain containing 2)
- MELK (maternal embryonic leucine zipper kinase)
- METTL8 (methyltransferase 8, tRNA N3-cytidine)
- MFSD6 (major facilitator superfamily domain containing 6)
- MPRIP (myosin phosphatase Rho interacting protein)
- MXI1 (MAX interactor 1, dimerization protein)
- NCBP3 (nuclear cap binding subunit 3)
- NCS1 (neuronal calcium sensor 1)
- NLE1 (notchless homolog 1)
- NPAT (nuclear protein, coactivator of histone transcription)
- NSUN4 (NOP2/Sun RNA methyltransferase 4)
- NUFIP2 (nuclear FMR1 interacting protein 2)
- OCIAD1 (OCIA domain containing 1)
- PABIR1 (PP2A Aalpha (PPP2R1A) and B55A (PPP2R2A) interacting phosphatase regulator 1)
- PCLAF (PCNA clamp associated factor)
- PDPK1 (3-phosphoinositide dependent protein kinase 1)
- PGBD1 (piggyBac transposable element derived 1)
- PIPOX (pipecolic acid and sarcosine oxidase)
- PLCL1 (phospholipase C like 1 (inactive))
- PLXNA1 (plexin A1)
- PLXNC1 (plexin C1)
- PPP2R2C (protein phosphatase 2 regulatory subunit Bgamma)
- PPT1 (palmitoyl-protein thioesterase 1)
- PRRG4 (proline rich and Gla domain 4)
- RAB6B (RAB6B, member RAS oncogene family)
- RASAL2 (RAS protein activator like 2)
- RASSF4 (Ras association domain family member 4)
- RIC3 (RIC3 acetylcholine receptor chaperone)
- RPRD1B (regulation of nuclear pre-mRNA domain containing 1B)
- S1PR2 (sphingosine-1-phosphate receptor 2)
- SCOC (short coiled-coil protein)
- SGIP1 (SH3GL interacting endocytic adaptor 1)
- SH2D4B (SH2 domain containing 4B)
- SIRPA (signal regulatory protein alpha)
- SLC18A2 (solute carrier family 18 member A2)
- SLC25A12 (solute carrier family 25 member 12)
- SPATA13 (spermatogenesis associated 13)
- SREK1 (splicing regulatory glutamic acid and lysine rich protein 1)
- SRSF1 (serine and arginine rich splicing factor 1)
- SRSF7 (serine and arginine rich splicing factor 7)
- SSR3 (signal sequence receptor subunit 3)
- SUB1 (SUB1 regulator of transcription)
- TLR4 (toll like receptor 4)
- TMEM106B (transmembrane protein 106B)
- TMEM185B (transmembrane protein 185B)
- TMEM65 (transmembrane protein 65)
- TNKS2 (tankyrase 2)
- TPRG1 (tumor protein p63 regulated 1)
- TRAM2 (translocation associated membrane protein 2)
- TRPM7 (transient receptor potential cation channel subfamily M member 7)
- TTC9 (tetratricopeptide repeat domain 9)
- TUBB (tubulin beta class I)
- UBN2 (ubinuclein 2)
- WAC (WW domain containing adaptor with coiled-coil)
- WDR7 (WD repeat domain 7)
- ZBTB10 (zinc finger and BTB domain containing 10)
- ZBTB11 (zinc finger and BTB domain containing 11)
- ZNF652 (zinc finger protein 652)
- ZNF654 (zinc finger protein 654)

Predicted targets whose best site is 7mer-m8 (147):
- ABAT (4-aminobutyrate aminotransferase)
- ABCA9 (ATP binding cassette subfamily A member 9)
- ABI2 (abl interactor 2)
- ADAM12 (ADAM metallopeptidase domain 12)
- AGO1 (argonaute RISC component 1)
- ANKS1B (ankyrin repeat and sterile alpha motif domain containing 1B)
- APBB2 (amyloid beta precursor protein binding family B member 2)
- ARB2A (ARB2 cotranscriptional regulator A)
- ATP8A2 (ATPase phospholipid transporting 8A2)
- BACH2 (BACH transcriptional regulator 2)
- BCOR (BCL6 corepressor)
- BEND4 (BEN domain containing 4)
- BTG2 (BTG anti-proliferation factor 2)
- C11orf87 (chromosome 11 open reading frame 87)
- C4orf54 (chromosome 4 open reading frame 54)
- CASP8 (caspase 8)
- CEP15 (centrosomal protein 15)
- CFL2 (cofilin 2)
- CHD2 (chromodomain helicase DNA binding protein 2)
- CORO2A (coronin 2A)
- CS (citrate synthase)
- CUL3 (cullin 3)
- CYRIB (CYFIP related Rac1 interactor B)
- DDX17 (DEAD-box helicase 17)
- DHDDS (dehydrodolichyl diphosphate synthase subunit)
- DMBT1 (deleted in malignant brain tumors 1)
- DRGX (dorsal root ganglia homeobox)
- EGFR (epidermal growth factor receptor)
- EIF2S2 (eukaryotic translation initiation factor 2 subunit beta)
- ELAVL2 (ELAV like RNA binding protein 2)
- ELK3 (ETS transcription factor ELK3)
- ENTPD1 (ectonucleoside triphosphate diphosphohydrolase 1)
- EPB41L4B (erythrocyte membrane protein band 4.1 like 4B)
- EPS8 (EGFR pathway substrate 8, signaling adaptor)
- FBXL17 (F-box and leucine rich repeat protein 17)
- FBXL4 (F-box and leucine rich repeat protein 4)
- FCHSD2 (FCH and double SH3 domains 2)
- FNIP2 (folliculin interacting protein 2)
- FRK (fyn related Src family tyrosine kinase)
- FRRS1L (ferric chelate reductase 1 like)
- FRS3 (fibroblast growth factor receptor substrate 3)
- GNAT1 (G protein subunit alpha transducin 1)
- GOSR1 (golgi SNAP receptor complex member 1)
- HNRNPA1 (heterogeneous nuclear ribonucleoprotein A1)
- HNRNPDL (heterogeneous nuclear ribonucleoprotein D like)
- HSBP1 (heat shock factor binding protein 1)
- HYCC2 (hyccin PI4KA lipid kinase complex subunit 2)
- IGF2BP1 (insulin like growth factor 2 mRNA binding protein 1)
- IGSF3 (immunoglobulin superfamily member 3)
- IL6ST (interleukin 6 cytokine family signal transducer)
- IRS1 (insulin receptor substrate 1)
- KAT7 (lysine acetyltransferase 7)
- KCMF1 (potassium channel modulatory factor 1)
- KCNJ15 (potassium inwardly rectifying channel subfamily J member 15)
- KDM2A (lysine demethylase 2A)
- KIF1C (kinesin family member 1C)
- KIF3C (kinesin family member 3C)
- LARP4B (La ribonucleoprotein 4B)
- LDAF1 (lipid droplet assembly factor 1)
- LONRF3 (LON peptidase N-terminal domain and ring finger 3)
- LZIC (leucine zipper and CTNNBIP1 domain containing)
- MAGED1 (MAGE family member D1)
- MAP3K12 (mitogen-activated protein kinase kinase kinase 12)
- MATCAP1 (microtubule associated tyrosine carboxypeptidase 1)
- MEF2D (myocyte enhancer factor 2D)
- MEIS1 (Meis homeobox 1)
- MEIS2 (Meis homeobox 2)
- MLLT6 (MLLT6, PHD finger containing)
- MTF1 (metal regulatory transcription factor 1)
- MYO1F (myosin IF)
- NAA50 (N-alpha-acetyltransferase 50, NatE catalytic subunit)
- NCKAP1 (NCK associated protein 1)
- NDUFC1 (NADH:ubiquinone oxidoreductase subunit C1)
- NFIB (nuclear factor I B)
- NFYA (nuclear transcription factor Y subunit alpha)
- NPFFR1 (neuropeptide FF receptor 1)
- NRG2 (neuregulin 2)
- NXN (nucleoredoxin)
- OPA1 (OPA1 mitochondrial dynamin like GTPase)
- P2RY2 (purinergic receptor P2Y2)
- PAIP2B (poly(A) binding protein interacting protein 2B)
- PANK3 (pantothenate kinase 3)
- PAPOLG (poly(A) polymerase gamma)
- PAPPA (pappalysin 1)
- PCGF5 (polycomb group ring finger 5)
- PDCD4 (programmed cell death 4)
- PDK3 (pyruvate dehydrogenase kinase 3)
- PICALM (phosphatidylinositol binding clathrin assembly protein)
- PIGA (phosphatidylinositol glycan anchor biosynthesis class A)
- POLR3H (RNA polymerase III subunit H)
- PPTC7 (protein phosphatase targeting COQ7)
- PRKD1 (protein kinase D1)
- PSMA5 (proteasome 20S subunit alpha 5)
- PTPRB (protein tyrosine phosphatase receptor type B)
- QTMAN (queuosine-tRNA mannosyltransferase)
- RAD54B (RAD54 homolog B)
- RFC5 (replication factor C subunit 5)
- RIPK1 (receptor interacting serine/threonine kinase 1)
- ROCK1 (Rho associated coiled-coil containing protein kinase 1)
- RORB (RAR related orphan receptor B)
- RPA4 (replication protein A4)
- RPRD2 (regulation of nuclear pre-mRNA domain containing 2)
- RPS14 (ribosomal protein S14)
- RRP15 (ribosomal RNA processing 15 homolog)
- SAMD12 (sterile alpha motif domain containing 12)
- SEPHS1 (selenophosphate synthetase 1)
- SERTAD4 (SERTA domain containing 4)
- SFMBT1 (Scm like with four mbt domains 1)
- SH3BP4 (SH3 domain binding protein 4)
- SLC10A2 (solute carrier family 10 member 2)
- SLC4A4 (solute carrier family 4 member 4)
- SLC8A2 (solute carrier family 8 member A2)
- SMARCD1 (SWI/SNF related BAF chromatin remodeling complex subunit D1)
- SNAP25 (synaptosome associated protein 25)
- SNAP91 (synaptosome associated protein 91)
- SND1 (staphylococcal nuclease and tudor domain containing 1)
- SNRNP70 (small nuclear ribonucleoprotein U1 subunit 70)
- SOX4 (SRY-box transcription factor 4)
- SOX6 (SRY-box transcription factor 6)
- SPATS2L (spermatogenesis associated serine rich 2 like)
- SPCS2 (signal peptidase complex subunit 2)
- SPTY2D1 (SPT2 chromatin protein domain containing 1)
- SRSF10 (serine and arginine rich splicing factor 10)
- SYT1 (synaptotagmin 1)
- TAX1BP1 (Tax1 binding protein 1)
- TBC1D13 (TBC1 domain family member 13)
- TBC1D9 (TBC1 domain family member 9)
- TIMM8A (translocase of inner mitochondrial membrane 8A)
- TMEM239 (transmembrane protein 239)
- TOMM34 (translocase of outer mitochondrial membrane 34)
- TSC22D2 (TSC22 domain family member 2)
- TSN (translin)
- TUBB2A (tubulin beta 2A class IIa)
- UHMK1 (U2AF homology motif kinase 1)
- USP47 (ubiquitin specific peptidase 47)
- USP49 (ubiquitin specific peptidase 49)
- VAT1L (vesicle amine transport 1 like)
- VEZF1 (vascular endothelial zinc finger 1)
- WASF2 (WASP family member 2)
- XIAP (X-linked inhibitor of apoptosis)
- YTHDF2 (YTH N6-methyladenosine RNA binding protein F2)
- ZC3H12A (zinc finger CCCH-type containing 12A)
- ZC3H12C (zinc finger CCCH-type containing 12C)
- ZCCHC14 (zinc finger CCHC-type containing 14)
- ZNF462 (zinc finger protein 462)
- ZNF638 (zinc finger protein 638)
- ZNF706 (zinc finger protein 706)

Predicted targets whose best site is 8mer (187):
FGF13, ATOSA, EPSTI1, TOMM20, DGKB, SBNO1, MSL2, THAP2, MAP7, CHD7, UBE2O, TRAF6, FAR1, BTG1, SLC25A3, ELK4, AFF3, ANKRD17, ATXN3, THRB, AP5M1, TOPBP1, PRCP, LDLRAD4, BRD10,
SP3, SAP30L, UBE2B, MED4, ARHGAP5, NR2C2, KIAA0753, AKR1D1, MCMBP, SYT14, PDGFRA, GAN, DTX1, KCNJ10, AFF4, DNAJC27, NMB, H1-0, IPO5, NUP37, ZNF609, PGM3, TBC1D30, PPP1CC, PTGER2,
NCBP2, ARHGEF9, FMO2, XRN1, RERE, NCAM1, PLCXD3, ARPP19, JAKMIP2, NIPBL, PFKFB2, CDC73, NKX6-1, GLIPR1, KDM5A, FUBP1, SESN3, BEND3, CPEB4, LPGAT1, ZNF470, MITF, HMG20A, VMP1, VAMP7,
NABP1, RUBCNL, PRCC, ZNF404, NDFIP1, RTL3, TEX261, CDK20, SKIC3, SPR, QKI, LOC375196, RPS6KA3, ARL4C, POLQ, FGF10, C3orf38, RUNX1T1, STAM2, DDA1, GEMIN6, CD109, MAP3K2, CAPZA1, SP8,
SUPT16H, TLDC2, ONECUT2, DUSP16, PANK2, CHST7, COA4, FGF14, IL21R, STRN3, CTDSPL2, STRN, C6orf141, PTAR1, CTH, CRYZ, NR3C2, GNAQ, AKAP1, CNOT6L, CAPRIN1, BMF, AQP6, NHLRC2, ZC3H7A,
ITGB5, ARX, ZMAT3, FBXL16, PACRGL, TTBK2, PP13439, ELMOD1, CACNA1C, PRKAA2, GSPT1, TOR1AIP2, RORA, MSI2, KAT6A, AURKA, PPP4R2, MED13, CSNK1A1, CASD1, ZNF398, MTA1, SKIDA1, GPRIN3, AK4,
HDIP1, ATXN1, TOMM70, CNOT4, MGAT5, JARID2, FZD8, PRUNE2, LRRC4, PDE4B, CLDN11, GAS7, TXNRD1, ZNF106, LHX9, AGO3, NPHP3, MTOR, LHX1, PCTP, NRAS, GRM8, SPRY1, FLRT2, KANSL1,
EDEM3, ABITRAM, CASP3, RASA1, ATAD2B, DLX3, CRIM1, MEF2C, RDX, DCPS, ASAP1, SPIRE1
